# Signaling by TGFBR3

Organism: Rattus norvegicus
Source: Reactome, Enrichment Map gene sets
Note: members projected from human orthologs

Genes (21):
Mmp16, Tgfbr3, Tgfb2, Inha, Acvr2a, Gipc1, Mmp14, Timp2, Psen1, Timp1, Aph1a, Fgf2, Tgfbr1, Tgfb1, Arrb1, Tgfbr2, Psenen, Psen2, Inhba, Ncstn, Arrb2

Identifier: R-RNO-9839373.1
